tal1
Homo sapiens, Harmonizome dataset GeneRIF Biological Term Annotations

T-cell acute lymphocytic leukemia 1.  (NCBI Entrez Gene Database, 6886)

Set type: biological term
Association: gene-biological term associations from literature-supported statements describing functions of genes
Measurement: association by literature curation

Genes (25):
- AKT1 (AKT serine/threonine kinase 1)
- ELSPBP1 (epididymal sperm binding protein 1)
- EPO (erythropoietin)
- EPOR (erythropoietin receptor)
- FBXW7 (F-box and WD repeat domain containing 7)
- GATA4 (GATA binding protein 4)
- GFI1B (growth factor independent 1B transcriptional repressor)
- KDM1A (lysine demethylase 1A)
- LDB1 (LIM domain binding 1)
- LMO2 (LIM domain only 2)
- MIR223 (microRNA 223)
- MYB (MYB proto-oncogene, transcription factor)
- NFKB1 (nuclear factor kappa B subunit 1)
- NKX3-1 (NK3 homeobox 1)
- ODR4 (odr-4 GPCR localization factor homolog)
- RUNX1 (RUNX family transcription factor 1)
- SIRT1 (sirtuin 1)
- SPI1 (Spi-1 proto-oncogene)
- STIL (STIL centriolar assembly protein)
- TAL1 (TAL bHLH transcription factor 1, erythroid differentiation factor)
- TERT (telomerase reverse transcriptase)
- TGFB1 (transforming growth factor beta 1)
- TLX1 (T cell leukemia homeobox 1)
- TRIM33 (tripartite motif containing 33)
- UBE2H (ubiquitin conjugating enzyme E2 H)
